Brain expression cluster 54: Immune cells - T cell receptor
Homo sapiens, Human Protein Atlas

Genes (58):
- TRAJ16 (T cell receptor alpha joining 16)
- TRAJ17 (T cell receptor alpha joining 17)
- TRAJ13 (T cell receptor alpha joining 13)
- TRAJ37 (T cell receptor alpha joining 37)
- TRAJ2 (T cell receptor alpha joining 2 (non-functional))
- TRAJ26 (T cell receptor alpha joining 26)
- GINS3 (GINS complex subunit 3)
- TRAJ3 (T cell receptor alpha joining 3)
- ALMS1 (ALMS1 centrosome and basal body associated protein)
- TRAJ36 (T cell receptor alpha joining 36)
- ZNF799 (zinc finger protein 799)
- OBSCN (obscurin, cytoskeletal calmodulin and titin-interacting RhoGEF)
- SPMIP4 (sperm microtubule inner protein 4)
- CEP128 (centrosomal protein 128)
- CLEC18B (C-type lectin domain family 18 member B)
- TRAJ38 (T cell receptor alpha joining 38)
- TRAC (T cell receptor alpha constant)
- TRAJ7 (T cell receptor alpha joining 7)
- TRAJ27 (T cell receptor alpha joining 27)
- TRAJ20 (T cell receptor alpha joining 20)
- TRAJ1 (T cell receptor alpha joining 1 (non-functional))
- TRAJ33 (T cell receptor alpha joining 33)
- ZNF599 (zinc finger protein 599)
- PIK3C2A (phosphatidylinositol-4-phosphate 3-kinase catalytic subunit type 2 alpha)
- TRAJ24 (T cell receptor alpha joining 24)
- TRAJ34 (T cell receptor alpha joining 34)
- ICMT (isoprenylcysteine carboxyl methyltransferase)
- NPEPL1 (aminopeptidase like 1)
- TRAJ5 (T cell receptor alpha joining 5)
- IGLJ4 (immunoglobulin lambda joining 4 (non-functional))
- TRAJ6 (T cell receptor alpha joining 6)
- SUFU (SUFU negative regulator of hedgehog signaling)
- TRAJ31 (T cell receptor alpha joining 31)
- DESI2 (desumoylating isopeptidase 2)
- TRAJ9 (T cell receptor alpha joining 9)
- TRAJ10 (T cell receptor alpha joining 10)
- TRAJ23 (T cell receptor alpha joining 23)
- CCDC18 (coiled-coil domain containing 18)
- TRAJ19 (T cell receptor alpha joining 19 (non-functional))
- TRAJ18 (T cell receptor alpha joining 18)
- IDNK (IDNK gluconokinase)
- TRAJ14 (T cell receptor alpha joining 14)
- TRAJ22 (T cell receptor alpha joining 22)
- ZNF396 (zinc finger protein 396)
- TRAJ50 (T cell receptor alpha joining 50)
- ORM1 (orosomucoid 1)
- TRAJ25 (T cell receptor alpha joining 25 (non-functional))
- BMP1 (bone morphogenetic protein 1)
- TRAJ4 (T cell receptor alpha joining 4)
- FNBP1L (formin binding protein 1 like)
- TRAJ29 (T cell receptor alpha joining 29)
- TRAJ12 (T cell receptor alpha joining 12)
- TRAJ30 (T cell receptor alpha joining 30)
- ANAPC16 (anaphase promoting complex subunit 16)
- TRAJ11 (T cell receptor alpha joining 11)
- TRAJ39 (T cell receptor alpha joining 39)
- TRAJ32 (T cell receptor alpha joining 32)
- TRAJ28 (T cell receptor alpha joining 28)
